# bone resorption disease

Organism: Mus musculus
Source: Alliance of Genome Resources disease annotations
Evidence codes: IEA electronic annotation

A bone remodeling disease that results in an abnormal decrease of bone density or mass.

Associated genes (23):
- Ace2 (angiotensin converting enzyme 2): marker via orthology, IEA based on Ace2 (Rno)
- Acp5 (acid phosphatase 5, tartrate resistant): marker via orthology, IEA based on Acp5 (Rno)
- Agtr1a (angiotensin II receptor, type 1a): marker via orthology, IEA based on Agtr1a (Rno)
- Agtr2 (angiotensin II receptor, type 2): marker via orthology, IEA based on Agtr2 (Rno)
- Alpl (alkaline phosphatase, liver/bone/kidney): marker via orthology, IEA based on Alpl (Rno)
- Ctsk (cathepsin K): marker via orthology, IEA based on Ctsk (Rno)
- Cxcl3 (C-X-C motif chemokine ligand 3): marker via orthology, IEA based on Cxcl3 (Rno)
- Ifnl2 (interferon lambda 2): implicated via orthology, IEA based on IFNL1 (Hsa)
- Ifnl3 (interferon lambda 3): implicated via orthology, IEA based on IFNL1 (Hsa)
- Il10 (interleukin 10): marker via orthology, IEA based on Il10 (Rno)
- Il1b (interleukin 1 beta): marker via orthology, IEA based on Il1b (Rno)
- Il6 (interleukin 6): marker via orthology, IEA based on Il6 (Rno)
- Itgav (integrin alpha V): marker via orthology, IEA based on Itgav (Rno)
- Mas1 (MAS1 proto-oncogene, G protein-coupled receptor): marker via orthology, IEA based on Mas1 (Rno)
- Mmp2 (matrix metallopeptidase 2): implicated via orthology, IEA based on MMP2 (Hsa) | marker via orthology, IEA based on Mmp2 (Rno)
- Mmp9 (matrix metallopeptidase 9): marker via orthology, IEA based on Mmp9 (Rno)
- Oscar (osteoclast associated receptor): marker via orthology, IEA based on Oscar (Rno)
- Pparg (peroxisome proliferator activated receptor gamma): marker via orthology, IEA based on Pparg (Rno)
- Tnf (tumor necrosis factor): marker via orthology, IEA based on Tnf (Rno)
- Tnfrsf11a (tumor necrosis factor receptor superfamily, member 11a, NFKB activator): marker via orthology, IEA based on Tnfrsf11a (Rno)
- Tnfrsf11b (tumor necrosis factor receptor superfamily, member 11b (osteoprotegerin)): marker via orthology, IEA based on Tnfrsf11b (Rno)
- Tnfsf11 (tumor necrosis factor (ligand) superfamily, member 11): marker via orthology, IEA based on Tnfsf11 (Rno)
- Vtn (vitronectin): marker via orthology, IEA based on Vtn (Rno)

Further genes annotated to more specific terms (82):
- Mmp14 (matrix metallopeptidase 14 (membrane-inserted))
- Mapk14 (mitogen-activated protein kinase 14)
- Bglap (bone gamma carboxyglutamate protein)
- Nherf2 (NHERF family PDZ scaffold protein 2)
- Lrp5 (low density lipoprotein receptor-related protein 5)
- Banf1 (BAF nuclear assembly factor 1)
- Gstp1 (glutathione S-transferase, pi 1)
- Lmna (lamin A)
- Mtnr1a (melatonin receptor 1A)
- Hif1a (hypoxia inducible factor 1, alpha subunit)
- Tnfrsf1b (tumor necrosis factor receptor superfamily, member 1b)
- Igf1 (insulin-like growth factor 1)
- Tgfb1 (transforming growth factor, beta 1)
- Gsr (glutathione reductase)
- Igfbp3 (insulin-like growth factor binding protein 3)
- Irak3 (interleukin-1 receptor-associated kinase 3)
- Atp6v1h (ATPase, H+ transporting, lysosomal V1 subunit H)
- Nfatc1 (nuclear factor of activated T cells, cytoplasmic, calcineurin dependent 1)
- Gstp2 (glutathione S-transferase, pi 2)
- Sod2 (superoxide dismutase 2, mitochondrial)
- Pth (parathyroid hormone)
- Ciita (class II transactivator)
- Irs2 (insulin receptor substrate 2)
- Sirt1 (sirtuin 1)
- Lepr (leptin receptor)
- Fgf23 (fibroblast growth factor 23)
- Bax (BCL2-associated X protein)
- Bglap3 (bone gamma-carboxyglutamate protein 3)
- Slc10a7 (solute carrier family 10 (sodium/bile acid cotransporter family), member 7)
- Dspp (dentin sialophosphoprotein)
- Pls3 (plastin 3 (T-isoform))
- Calcr (calcitonin receptor)
- Bglap2 (bone gamma-carboxyglutamate protein 2)
- Esr1 (estrogen receptor 1 (alpha))
- Cxcr4 (C-X-C motif chemokine receptor 4)
- Runx2 (runt related transcription factor 2)
- Igf2 (insulin-like growth factor 2)
- Gh (growth hormone)
- Nherf4 (NHERF family PDZ scaffold protein 4)
- Col1a1 (collagen, type I, alpha 1)
- Cftr (CF transmembrane conductance regulator)
- Pcna (proliferating cell nuclear antigen)
- Ar (androgen receptor)
- Copb2 (COPI coat complex subunit beta 2)
- Bcl2 (B cell leukemia/lymphoma 2)
- Myc (Myc proto-oncogene, bHLH transcription factor)
- Golm1 (golgi membrane protein 1)
- Gstp3 (glutathione S-transferase pi 3)
- Ifngr1 (interferon gamma receptor 1)
- Ly6a (lymphocyte antigen 6 family member A)
- Ghr (growth hormone receptor)
- Notch2 (notch 2)
- Cyp17a1 (cytochrome P450, family 17, subfamily a, polypeptide 1)
- Mill1 (MHC I like leukocyte 1)
- Terc (telomerase RNA component)
- Pdzk1 (PDZ domain containing 1)
- Mafb (MAF bZIP transcription factor B)
- Il1a (interleukin 1 alpha)
- Vdr (vitamin D (1,25-dihydroxyvitamin D3) receptor)
- Foxl1 (forkhead box L1)
- Col1a2 (collagen, type I, alpha 2)
- Lep (leptin)
- Esr2 (estrogen receptor 2 (beta))
- Ptk2b (PTK2 protein tyrosine kinase 2 beta)
- Nrip1 (nuclear receptor interacting protein 1)
- Ptger4 (prostaglandin E receptor 4 (subtype EP4))
- Ager (advanced glycosylation end product-specific receptor)
- Il1rn (interleukin 1 receptor antagonist)
- Banf2 (BANF family member 2)
- Slc6a14 (solute carrier family 6 (neurotransmitter transporter), member 14)
- Igf1r (insulin-like growth factor I receptor)
- Irs1 (insulin receptor substrate 1)
- Bmp15 (bone morphogenetic protein 15)
- Ace (angiotensin I converting enzyme)
- Cyp19a1 (cytochrome P450, family 19, subfamily a, polypeptide 1)
- Nherf1 (NHERF family PDZ scaffold protein 1)
- Id4 (inhibitor of DNA binding 4)
- Gc (vitamin D binding protein)
- Sh3bp2 (SH3-domain binding protein 2)
- Bmp2 (bone morphogenetic protein 2)
- Slc34a1 (solute carrier family 34 (sodium phosphate), member 1)
- Pdlim4 (PDZ and LIM domain 4)

Identifier: DOID:0080011
Synonyms: Bone Resorption; Bone Resorptions; Osteoclastic Bone Loss; Osteoclastic Bone Losses
Parent terms: is a bone disease; is a bone remodeling disease
Child terms with annotated genes: cherubism (1); osteoporosis (82); Osteolysis (7)
